# SIMA AUTONOMIC GANGLIA

Organism: Homo sapiens
Source: Enrichr library Cancer Cell Line Encyclopedia
Set type: genes highly expressed in a cancer cell line relative to other lines
Resource: https://portals.broadinstitute.org/ccle/home

Genes (444):
SEPTIN3, ABCB1, ABHD13, ACE, ACTL6B, ACVR2B, ACVRL1, ADAMTS9, ADCYAP1, ADCYAP1R1, ADGRB3, ADORA2A, AKAIN1, ALK, AMER3, ANK2, APBA1, ARC, ARF2P, ARIH2OS, ARK2C, ASIC1, ASTN2, ATCAY, ATP1A3,
ATP2B2, ATP2B3, ATP6V1G2, ATRNL1, BAALC, BEGAIN, BSN, C14orf132, C14orf39, C1QL1, CA10, CACNA1B, CACNA2D2, CACNG2, CACNG7, CADM2, CAMK4, CAMKV, CARTPT, CCDC152, CCDC184, CCDC33, CCSER1, CD177, CDH10,
CDK5R2, CELF3, CELF4, CELF5, CELF6, CEP126, CEP44, CFAP95, CHGA, CHGB, CHRNA3, CHRNB4, CLASP2, CLVS1, CLVS2, CNGA3, CNTFR, COL26A1, CPLX1, CPLX2, CPNE4, CPXM1, CRABP1, CRH, CRMP1,
CRYBA2, CRYGD, CSRNP3, CTNNA2, CUL3, CUX2, CYP2E1, DAB1, DACH2, DBH, DCAF7, DCX, DDC, DDX1, DIRAS2, DLG2, DLK1, DNAJB5, DOC2A, DOK4, DPP6, DPYSL4, DPYSL5, DTNA, DUSP26,
EBF3, EBF4, EGR3, EGR4, ELAVL1, ELAVL3, ELAVL4, EML5, ENHO, ENPP2, ERBB4, ESRRG, FAIM2, FAM131A, FAM131B, FAM135B, FAM162B, FAM163A, FAM222A, FBLL1, FBXO8, FEV, FGF1, FGF14, FGFBP3,
FGL1, FIGN, FLJ33996, FLJ37201, FLJ45983, FLRT1, FOXA2, FOXR2, FRY, GABPB1-IT1, GABRB3, GALNT16, GALR1, GAP43, GAREM2, GASK1A, GATA2, GDAP1L1, GDPD1, GEN1, GFRA3, GNG3, GNG4, GPC2, GPR173,
GPR85, GPRASP1, GRIA1, GRIA2, GRID1, GRIK5, GRIP2, GRK3, GRM5, H19, H3-3B, HAND1, HAND2, HAND2-AS1, HIC2, HMGCLL1, HMX1, HOXD3, HOXD8, HOXD9, HPCAL4, HS3ST2, HS3ST5, HTR1E, ICA1,
IGDCC3, IGF2-AS, IGLON5, IGSF9B, INSM2, JPH3, JPH4, KCNB1, KCNC1, KCNJ6, KCNJ8, KCNK10, KCNK3, KCNQ2, KCNT1, KCNT2, KCTD16, KIF26A, KIF5C, KLHDC8A, LDHAL6A, LGI1, LHFPL4, LINC00515, LINC01561,
LINC01963, LMO1, LOC100128288, LOC100287015, LOC100379224, LOC100505576, LOC100505797, LOC100505811, LOC100505832, LOC100505933, LOC100506247, LOC100506548, LOC100507043, LOC100507194, LOC100507246, LOC100507257, LOC100507433, LOC100507440, LOC100630918, LOC157627, LOC283038, LOC284440, LOC285286, LOC285878, LOC286059,
LOC400604, LOC645722, LRFN2, LRRC4B, LRRC4C, LRRN2, LRRTM2, MAGEA8, MAML3, MAP6, MAPK10, MAPK8IP2, MAPT, MARK4, MAST1, MEG3, METTL9, MFAP3, MFAP4, MGC16275, MGC16703, MGC2889, MIR4453HG, MIR7-3HG, MORN4,
MTCL3, MYCN, MYCNOS, MYT1, MYT1L, NAALAD2, NACAD, NALF1, NCAM2, NCAN, NDRG4, NEFH, NEFM, NETO1, NEUROD4, NHEG1, NKAIN1, NKX6-1, NLGN4Y, NMNAT2, NNAT, NOS1, NOTCH4, NPAS4, NPY,
NPY2R, NR2F1, NRSN1, NRXN2, NSG1, NSG2, NXPH1, NYAP1, OLFM3, OPRM1, P2RX3, PAK3, PAK5, PALM, PAPPA, PAXBP1-AS1, PCDH17, PCDHA3, PCDHAC2, PCDHB11, PCDHB4, PCDHB6, PHF21B, PHOX2A, PHOX2B,
PHYHIPL, PIANP, PIRT, PLPPR4, PLPPR5, PLXNA2, PLXNA4, PPEF1, PPFIA2, PPM1E, PPP1R13B, PREPL, PRLHR, PROX1, PRPH, PRRT2, PTAR1, PTCH1, PTGER2, PTPRD, PTPRN, PURG, PWAR5, RAB3C, RADIL,
RAI2, RAMP2, RAPGEF4, RASL10B, RBFOX3, RBM20, RBM26-AS1, RBMS3, REC8, REEP2, REM2, RET, RGS4, RIC3, RIIAD1, RIMBP2, RNF112, RNF150, ROCK2, RP1-177G6.2, RPH3A, RPS6KA6, RPS6KL1, RTN1, RUNDC3A,
SCAMP5, SCG3, SCN3B, SCN5A, SCRT1, SEZ6L, SGIP1, SHC3, SHD, SHF, SLC10A4, SLC17A6, SLC18A1, SLC18A2, SLC18A3, SLC22A17, SLC24A2, SLC35D3, SLC4A8, SLC7A14, SLC8A2, SMC6, SNAP91, SNORD114-3, SOBP,
SORCS1, SOX11, SRCIN1, SRRM4, SST, ST18, ST8SIA2, ST8SIA3, STMN2, STMN4, SULT1C4, SVOP, SYN1, SYNPO2, SYNPR, SYP, TAGLN3, TAL2, TANC2, TBX2, TCEAL7, TFAP2B, TFAP2D, TH, THAP2,
THSD7A, TIGD6, TLCD3B, TLE2, TLX2, TLX3, TMEM108, TMEM130, TMEM145, TMEM151B, TMEM169, TMEM181, TMEM196, TMOD1, TRO, TSPAN7, TTC8, TTC9B, TTLL6, UNC13A, UNC5A, UNC5C, UNC79, UNC80, USH2A,
VANGL2, XK, ZC3HAV1L, ZDHHC22, ZFHX2, ZKSCAN2, ZKSCAN7, ZMAT4, ZNF197, ZNF354C, ZNF536, ZNF555, ZNF560, ZNF620, ZNF660, ZNF749, ZNF792, ZNF853, ZSCAN12P1
